Organism: Mus musculus
Source: Alliance of Genome Resources curated wild-type expression
Aspect: anatomical structure

Genes expressed here (4):
- Dusp6 (dual specificity phosphatase 6): (TS19, RNA in situ) PMID:18058922
- Wnt9b (WNT family member 9B): (TS19, RNA in situ) PMID:18364260
- Zfp704 (zinc finger protein 704): (TS19, knock-in reporter) PMID:17693064
- Nog (noggin): (TS19, knock-in reporter) PMID:11784076

Structure: 1st branchial groove epithelium
Identifier: EMAPA:17241
Parent terms: is a branchial groove epithelium; part of 1st branchial groove
